golgi to endosome transport
Homo sapiens, Harmonizome dataset GO Biological Process Annotations 2015

The directed movement of substances from the Golgi to early sorting endosomes. Clathrin vesicles transport substances from the trans-Golgi to endosomes. (Gene Ontology, GO_0006895)

Link: http://amigo.geneontology.org/amigo/term/GO:0006895
Set type: biological process

Genes (14):
- AP2A1 (adaptor related protein complex 2 subunit alpha 1)
- AP4M1 (adaptor related protein complex 4 subunit mu 1)
- DOP1B (DOP1 leucine zipper like protein B)
- EPS15 (epidermal growth factor receptor pathway substrate 15)
- GBF1 (golgi brefeldin A resistant guanine nucleotide exchange factor 1)
- KIF16B (kinesin family member 16B)
- KLHL20 (kelch like family member 20)
- MON2 (MON2 regulator of endosome-to-Golgi trafficking)
- RAB14 (RAB14, member RAS oncogene family)
- RBSN (rabenosyn, RAB effector)
- SLC30A6 (solute carrier family 30 member 6)
- SORT1 (sortilin 1)
- SYS1 (SYS1 golgi trafficking protein)
- VPS13A (vacuolar protein sorting 13 homolog A)
